# syndromic X-linked intellectual disability

Organism: Xenopus laevis
Source: Alliance of Genome Resources disease annotations
Evidence codes: IEA electronic annotation

A syndromic intellectual disability characterized by an X-linked inheritance pattern.

Associated genes (5):
- nkap.L (NFKB activating protein L homeolog): implicated via orthology, IEA based on NKAP (Hsa)
- nkap.S (NFKB activating protein S homeolog): implicated via orthology, IEA based on NKAP (Hsa)
- taf1.L (TATA-box binding protein associated factor 1 L homeolog): implicated via orthology, IEA based on TAF1 (Hsa)
- zfx.L (zinc finger protein X-linked L homeolog): implicated via orthology, IEA based on ZFX (Hsa)
- zfx.S (zinc finger protein X-linked S homeolog): implicated via orthology, IEA based on ZFX (Hsa)

Further genes annotated to more specific terms (83):
aff2.L, aff2.S, ap1s2.L, ap1s2.S, arx.L, arx.S, atp6ap2.L, atp6ap2.S, atrx.L, atrx.S, cask.L, cask.S, clcn4.L, clcn4.S, cnksr2.L, cnksr2.S, cul4b.L, cul4b.S, ddx3x.L, ddx3x.S, eif2s3.L, eif2s3.S, fam50a.L, fam50a.S, fgd1.L,
fgd1.S, glra2.L, glra2.S, gria3.L, gria3.S, hdac8.L, hs6st2.L, hs6st2.S, hsd17b10.L, hsd17b10.S, huwe1.L, huwe1.S, igbp1.L, iqsec2.L, iqsec2.S, kdm5c.L, kdm5c.S, las1l.L, las1l.S, mecp2.L, mecp2.S, med12.L, nono.L, ophn1.L, phf6.L,
phf6.S, phf8.L, phf8.S, pitx2.L, pitx2.S, pola1.S, prps1.L, rbmx.L, rbmx.S, rlim.L, rlim.S, rpl10.L, rpl10.S, slc9a6.L, slc9a7.L, slc9a7.S, sms.L, stag2.L, stag2.S, thoc2.L, thoc2.S, ube2a.L, ube2a.S, upf3b.L, upf3b.S,
usp9x.L, usp9x.S, wnk3.L, wnk3.S, zc4h2.L, zc4h2.S, zdhhc9.L, zdhhc9.S

Identifier: DOID:0060309
Synonyms: syndromic X-linked mental retardation
Parent terms: is a syndromic intellectual disability; is a X-Linked Intellectual Developmental Disorders
Child terms with annotated genes: Arts syndrome (3); Borjeson-Forssman-Lehmann syndrome (2); Armfield syndrome (2); syndromic X-linked intellectual disability Lubs type (2); syndromic X-linked intellectual disability 5 (2); MEHMO syndrome (2); syndromic X-linked intellectual disability Snyder type (1); Prieto syndrome (2); syndromic X-linked intellectual disability Hedera type (4); syndromic X-linked intellectual disability Najm type (2); syndromic X-linked intellectual disability Claes-Jensen type (2); syndromic X-linked intellectual disability type 10 (2); syndromic X-linked intellectual disability Turner type (2); syndromic X-linked intellectual disability Siderius type (2); Wilson-Turner syndrome (3); Wieacker-Wolff syndrome (2); corpus callosum agenesis-intellectual disability-coloboma-micrognathia syndrome (1); syndromic X-linked intellectual disability 34 (1); syndromic X-linked intellectual disability Nascimento type (2); syndromic X-linked intellectual disability 14 (2); syndromic X-linked intellectual disability Cabezas type (2); syndromic X-linked intellectual disability 94 (2); syndromic X-linked intellectual disability Raymond type (2); Christianson syndrome (1); syndromic X-linked intellectual disability Shashi type (2); X-linked intellectual disability-psychosis-macroorchidism syndrome (2); female-restricted Wieacker-Wolff syndrome (2); syndromic X-linked intellectual disability Pilorge type (2); X-linked neurodevelopmental disorder with poor or absent speech and behavioral abnormalities (2); syndromic X-linked intellectual developmental disorder, Snijders Blok type (2); syndromic X-linked mental retardation 35 (2); syndromic X-linked mental retardation Hough type (2); Billuart-type X-linked syndromic intellectual developmental disorder (1); X-linked intellectual disability-hypotonic facies syndrome-1 (2); X-linked intellectual developmental disorder 109 (2); syndromic X-linked intellectual disorder Lujan-Fryns-type (1); X-linked mental retardation Gustavson type (2); Van Esch-O'Driscoll syndrome (1); Paganini-Miozzo syndrome (2); X-linked intellectual developmental disorder 108 (2); Mullegama-Klein-Martinez syndrome (2); female-restricted syndromic X-linked intellectual disability 99 (2); Tonne-Kalscheuer syndrome (2); X-linked intellectual disability-short stature-overweight syndrome (2); Raynaud-Claes syndrome (2); Partington syndrome (2); X-linked Aarskog syndrome (2)
